Organism: Homo sapiens
Source: Gene Ontology annotations
Aspect: biological process
Evidence codes: IEA electronic annotation; ISS sequence or structural similarity

Genes annotated directly (2):
- LTA4H (leukotriene A4 hydrolase): involved in, IEA
- NFIB (nuclear factor I B): involved in, ISS; IEA

GO term: type I pneumocyte differentiation
The process in which a relatively unspecialized cell acquires specialized features of a type I pneumocyte. A type I pneumocyte is a flattened cell with greatly attenuated cytoplasm and a paucity of organelles.
Identifier: GO:0060509
Synonyms: membranous pneumocyte differentiation
Parent terms: is a lung epithelial cell differentiation
